# response to radiation

Organism: Aspergillus nidulans FGSC A4
Source: Gene Ontology annotations
Aspect: biological process
Evidence codes: IBA biological aspect of ancestor; IEA electronic annotation

Any process that results in a change in state or activity of a cell or an organism (in terms of movement, secretion, enzyme production, gene expression, etc.) as a result of an electromagnetic radiation stimulus. Electromagnetic radiation is a propagating wave in space with electric and magnetic components. These components oscillate at right angles to each other and to the direction of propagation.

Genes annotated directly (1):
- ANIA_04678 (DNA-directed DNA polymerase eta): involved in, IBA; IEA

Further genes annotated to more specific terms (17):
ANIA_00387, ANIA_00604, ANIA_02969, ANIA_04272, ANIA_04331, ANIA_06300, ANIA_06303, ANIA_06517, ANIA_07308, ANIA_07325, ANIA_10456, atrA, fphA, imeB, lreA, rad14, velB

Identifier: GO:0009314
Synonyms: response to electromagnetic radiation stimulus; response to radiation stimulus
Parent terms: is a response to abiotic stimulus
Child terms with annotated genes: response to light stimulus (17); cellular response to radiation (16)
